Organism: Drosophila melanogaster
Source: Gene Ontology annotations
Aspect: molecular function
Evidence codes: IDA direct assay

Genes annotated directly (1):
- snf (sans fille): enables, IDA PMID:19727396

GO term: pre-mRNA intronic pyrimidine-rich binding
Binding to a pyrimidine-rich (CU-rich) intronic sequence of a pre-messenger RNA (pre-mRNA).
Identifier: GO:0097158
Synonyms: pre-messenger RNA intronic pyrimidine-rich binding
Parent terms: is a pre-mRNA intronic binding
